Compounds and their targets, Probes & Drugs
Organism: Homo sapiens

compound 2i [PMID: 23245752]: REP (biochemical pActivity 6.4)
Analog of PF-835231: REP (biochemical pActivity 6.41); 1A (biochemical pActivity 7.16)
PD243310: REP (biochemical pActivity 6.42)
Vanillylamine: REP (biochemical pActivity 6.48)
riodoxol: REP (biochemical pActivity 6.48)
PD242517: REP (biochemical pActivity 6.48)
phenylmercuric nitrate: REP (biochemical pActivity 6.52)
PD005618: REP (biochemical pActivity 6.52); 1A (biochemical pActivity 6.52)
PD241719: REP (biochemical pActivity 6.53)
Z-DEVD-FMK: REP (biochemical pActivity 6.58); CASP3 (biochemical pActivity 6.89)
PDK1/Akt/Flt dual pathway inhibitor: REP (biochemical pActivity 6.58; cellular pActivity 6.58)
compound 21 [PMID: 34408808]: REP (biochemical pActivity 6.59)
compound 17 [PMID: 34408808]: REP (biochemical pActivity 6.66)
compound 40 [PMID: 34347470]: REP (biochemical pActivity 6.67)
PD140087: REP (biochemical pActivity 6.7)
CCF981: REP (biochemical pActivity 6.74)
compound 11r [PMID: 32045235]: REP (biochemical pActivity 6.77)
molnupiravir: REP (biochemical pActivity 6.81)
compound 21 [PMID: 34347470]: REP (biochemical pActivity 6.82)
MPD10: REP (biochemical pActivity 6.83; cellular pActivity 6.83)
XR8-89: REP (biochemical pActivity 6.88; cellular pActivity 6.95)
HOOC-Ebs: REP (biochemical pActivity 6.89); FBA1 (covalent; biochemical pActivity 7.35); TRXB (biochemical pActivity 5.82)
LM-001: REP (biochemical pActivity 6.9)
GRL-0496: REP (biochemical pActivity 6.92; cellular pActivity 6.5); 1A (biochemical pActivity 5.16); PRSS1 (biochemical pActivity 4.0)
PD220700: REP (biochemical pActivity 6.96); TAAR1 (cellular pActivity 4.94)
MPD6: REP (biochemical pActivity 6.96; cellular pActivity 6.95)
Jun12682: REP (biochemical pActivity 6.98)
PD217740: REP (biochemical pActivity 7.0); PNMT (biochemical pActivity 4.7); TAAR1 (cellular pActivity 5.46)
PLpro inhibitor 7 [PMID: 36977673]: REP (biochemical pActivity 7.03; cellular pActivity 7.03)
PD241738: REP (biochemical pActivity 7.06)
PD242902: REP (biochemical pActivity 7.07)
SARS-CoV-2 Mpro-IN-9: REP (biochemical pActivity 7.08)
compound 19 [PMID: 33786375]: REP (biochemical pActivity 7.1)
PD236352: REP (biochemical pActivity 7.1)
Iscartrelvir: REP (biochemical pActivity 7.14)
example 45 [WO2022229458]: REP (biochemical pActivity 7.16)
compound 19 [PMID: 35142215]: REP (biochemical pActivity 7.19)
PD242871: REP (biochemical pActivity 7.19); ADRA2C (cellular pActivity 6.62)
Bonaphthone: REP (biochemical pActivity 7.22)
PD135546: REP (biochemical pActivity 7.28); 1A (covalent; biochemical pActivity 7.28)
